IQUB (Homo sapiens): relations recorded in curated interaction databases

IQUB interacts with AIFM2 (BioGRID) [PMID 33961781]; ALX4 (IntAct/BioGRID) [PMID 32296183]; ANAPC11 (IntAct/BioGRID) [PMID 32296183]; ANKRD23 (IntAct/BioGRID) [PMID 32296183]; BLZF1 (IntAct/BioGRID) [PMID 25416956, 32296183]; BTBD1 (IntAct/BioGRID) [PMID 28514442, 33961781]; CALCOCO2 (IntAct/BioGRID) [PMID 32296183]; CALML5 (BioGRID) [PMID 33961781]; CEP70 (IntAct/BioGRID) [PMID 32296183]; CEP76 (IntAct/BioGRID) [PMID 32296183]; CFTR (IntAct) [PMID 35156780]; CHAT (IntAct) [PMID 32814053]; COL26A1 (IntAct) [PMID 32814053]; CRYAB (BioGRID) [PMID 33961781]; CRYBG1 (BioGRID) [PMID 33961781]; CST6 (BioGRID) [PMID 33961781]; CYSRT1 (IntAct/BioGRID) [PMID 32296183]; DIP2A (IntAct/BioGRID) [PMID 32296183]; DNAJB6 (IntAct) [PMID 32814053]; DNALI1 (IntAct) [PMID 32814053]; DNM2 (IntAct) [PMID 32814053]; DSG4 (BioGRID) [PMID 33961781]; DUSP14 (BioGRID) [PMID 33961781]; DYNLL1 (IntAct/BioGRID) [PMID 25416956]; EYA2 (IntAct/BioGRID) [PMID 32296183].
IQUB interacts with FAM107A (BioGRID) [PMID 28604741]; FGFR3 (IntAct) [PMID 32814053]; GDAP1 (IntAct) [PMID 32814053]; GFAP (IntAct) [PMID 32814053]; GOLGA2 (IntAct/BioGRID) [PMID 32296183]; GPRASP3 (IntAct/BioGRID) [PMID 32296183]; GSN (IntAct) [PMID 32814053]; H3-7 (BioGRID) [PMID 33961781]; HEPHL1 (BioGRID) [PMID 33961781]; HRAS (IntAct) [PMID 32814053]; HSPB1 (IntAct) [PMID 32814053]; IHO1 (IntAct/BioGRID) [PMID 25416956, 31515488]; JPH3 (IntAct) [PMID 32814053]; KATNAL1 (IntAct/BioGRID) [PMID 32296183]; KIF1B (IntAct) [PMID 32814053]; KIFC3 (IntAct/BioGRID) [PMID 32296183]; KLF11 (IntAct) [PMID 32814053]; KRT40 (IntAct/BioGRID) [PMID 25416956]; KRT75 (IntAct/BioGRID) [PMID 32296183]; KRT76 (IntAct/BioGRID) [PMID 32296183]; KRTAP10-3 (BioGRID) [PMID 25416956]; KRTAP10-7 (IntAct/BioGRID) [PMID 25416956]; KRTAP10-9 (IntAct/BioGRID) [PMID 25416956]; KRTAP12-2 (IntAct/BioGRID) [PMID 32296183]; KRTAP12-4 (IntAct/BioGRID) [PMID 25416956, 32296183].
IQUB interacts with LCN2 (BioGRID) [PMID 33961781]; LHX3 (IntAct/BioGRID) [PMID 32296183]; LMNA (IntAct) [PMID 32814053]; LRRC15 (BioGRID) [PMID 33961781]; LYG2 (BioGRID) [PMID 33961781]; MAGEA6 (IntAct/BioGRID) [PMID 25416956]; MDFI (IntAct/BioGRID/HPRD) [PMID 16189514, 32296183]; PATZ1 (IntAct/BioGRID) [PMID 32296183]; PIH1D2 (IntAct/BioGRID) [PMID 32296183]; PIK3R3 (IntAct/BioGRID) [PMID 25814554]; PKP3 (IntAct/BioGRID) [PMID 32296183]; PLCD1 (BioGRID) [PMID 33961781]; POF1B (BioGRID) [PMID 33961781]; POU6F2 (IntAct/BioGRID) [PMID 32296183]; PRDM6 (IntAct/BioGRID) [PMID 32296183]; PRKN (IntAct) [PMID 32814053]; PRR23D1 (IntAct/BioGRID) [PMID 32296183]; PRR23D2 (BioGRID) [PMID 32296183]; RHOH (IntAct/BioGRID) [PMID 32296183]; RNF11 (IntAct) [PMID 32814053]; S100A3 (BioGRID) [PMID 33961781]; SAXO1 (IntAct/BioGRID) [PMID 32296183]; SERPINB13 (BioGRID) [PMID 33961781]; SMN1 (IntAct/BioGRID) [PMID 32296183, 32814053]; SMN2 (IntAct/BioGRID) [PMID 32296183, 32814053].
IQUB interacts with SORBS3 (IntAct/BioGRID) [PMID 32296183]; SPRED1 (IntAct) [PMID 32814053]; SYCE1 (IntAct/BioGRID) [PMID 25416956]; TLR6 (IntAct/BioGRID) [PMID 28514442, 33961781]; TMCC2 (IntAct/BioGRID) [PMID 25416956, 31515488]; TOR1A (IntAct) [PMID 32814053]; TP53BP2 (BioGRID) [PMID 32296183]; TRAF2 (IntAct/BioGRID) [PMID 25416956]; TRAF6 (IntAct/BioGRID) [PMID 32296183]; TRIM23 (IntAct/BioGRID) [PMID 25416956, 31515488, 32296183]; TRIM27 (IntAct/BioGRID) [PMID 25416956]; TRIM42 (IntAct/BioGRID) [PMID 25416956]; TRIM50 (IntAct/BioGRID) [PMID 32296183]; TRIM54 (IntAct/BioGRID) [PMID 25416956, 30886144, 31515488]; TRIM55 (IntAct/BioGRID) [PMID 31391242]; TRIM63 (IntAct/BioGRID) [PMID 31391242]; VSIG8 (BioGRID) [PMID 33961781]; WFS1 (IntAct) [PMID 32814053]; ZNF143 (IntAct/BioGRID) [PMID 32296183]; ZNF410 (IntAct/BioGRID) [PMID 32296183]; ZNF526 (IntAct/BioGRID) [PMID 32296183]; ZRANB1 (IntAct/BioGRID) [PMID 32296183].
IQUB is in a complex with CFAP206 (IntAct) [PMID 14681455, 23993197, 25473808, 33852348, 34871179, 36355624 and 1 more]; CYB5D1 (IntAct) [PMID 14681455, 23993197, 25473808, 33852348, 34871179, 36355624 and 1 more]; DNAJB13 (IntAct) [PMID 14681455, 23993197, 25473808, 33852348, 34871179, 36355624 and 1 more]; DYDC1 (IntAct) [PMID 14681455, 23993197, 25473808, 33852348, 34871179, 36355624 and 1 more]; DYNLL2 (IntAct) [PMID 14681455, 23993197, 25473808, 33852348, 34871179, 36355624 and 1 more]; NME5 (IntAct) [PMID 14681455, 23993197, 25473808, 33852348, 34871179, 36355624 and 1 more]; ROPN1L (IntAct) [PMID 14681455, 23993197, 25473808, 33852348, 34871179, 36355624 and 1 more]; RSPH1 (IntAct) [PMID 14681455, 23993197, 25473808, 33852348, 34871179, 36355624 and 1 more]; RSPH14 (IntAct) [PMID 14681455, 23993197, 25473808, 33852348, 34871179, 36355624 and 1 more]; RSPH3 (IntAct) [PMID 14681455, 23993197, 25473808, 33852348, 34871179, 36355624 and 1 more]; RSPH6A (IntAct) [PMID 14681455, 23993197, 25473808, 33852348, 34871179, 36355624 and 1 more]; RSPH9 (IntAct) [PMID 14681455, 23993197, 25473808, 33852348, 34871179, 36355624 and 1 more].